Segmented neutrophil cells, Blood
Homo sapiens, singleCellBase

Papers: A Shift Towards an Immature Myeloid Profile in Peripheral Blood of Critically Ill COVID-19 Patients
Tissue: Blood

Markers, PMID 33248817 (5):
MMP25, VENTX, SIGLEC9, MGAM, NLRP1
